Organism: Candida tropicalis MYA-3404
Source: Gene Ontology annotations
Aspect: molecular function
Evidence codes: IEA electronic annotation

Genes annotated directly (2):
- CTRG_04847 (uncharacterized protein): enables, IEA
- TRR1 (thioredoxin-disulfide reductase): enables, IEA

GO term: ferrous iron binding
Binding to a ferrous iron ion, Fe(II).
Identifier: GO:0008198
Parent terms: is a iron ion binding
